Set: Overnutrition (part 1 of 2)
Species: Homo sapiens
Database: Harmonizome dataset DISEASES Text-mining Gene-Disease Association Evidence Scores 2025
Description: Updated outdated UMLS CUI. (Human Disease Ontology, DOID_654)
Set type: disease
Association: gene-disease associations from automated text-mining of biomedical literature
Measurement: association by text-mining

Genes (6375):
LEP, INS, ADIPOQ, IL6, PPARG, CRP, TNF, UCP1, GCG, GHRL, IL1B, RETN, LEPR, RETNLB, PPARA, PPARGC1A, MC4R, SLC2A4, INSR, SREBF1, ALB, IGF1, FTO, AKT1, NPY,
POMC, IRS1, AGRP, CCL2, GLP1R, GPT, REN, PYY, FGF21, IL10, ACE, APOB, SIRT1, FABP4, MTOR, TLR4, AGT, LPL, CD36, LIPE, SCARB1, APOE, SHBG, SERPINE1, TGFB1,
NAMPT, SCARB2, PNPLA2, IFNG, ADRB3, DPP4, PNLIP, IL1A, FASN, PLIN1, CXCL8, ACTB, STAT3, PIK3CG, NR1H4, PIK3CA, PIK3CB, PIK3CD, ACE2, UCP2, FNDC5, GAPDH, ADIPOR1, SCD, PRDM16,
APOA1, GIP, CD4, PPARD, ESR1, BDNF, IL17A, IL18, ADIPOR2, SLC5A2, CIDEA, IL4, NFKB1, PTPN1, FOXO1, JUN, IRS2, UCP3, NOS3, LDLR, CEBPA, CD8A, HCRT, PNPLA3, PXDN,
PXDNL, CPT1A, TP53, HMGCR, FFAR2, RARRES2, MLXIPL, DGAT1, SLC2A2, ICAM1, VCAM1, HIF1A, GPBAR1, GPX3, PTGS2, RBP4, CTNNB1, ACACA, SOCS3, GPX7, GPX5, GPX2, GPX6, GPX8, MAPK3,
CCK, NPPB, ACOX1, MGAM, IL13, IAPP, PIK3C3, CASP3, PTH, NLRP3, TLR2, MMP9, CYP7A1, HMOX1, SI, EDN1, SREBF2, ITLN1, OXT, ABCA1, CREB1, CYP19A1, RPS6KB1, PRKACA, PRKACB,
GPT2, FFAR3, GCK, PRKACG, APLN, FOS, IL2, CRH, CASP1, MSTN, FFAR4, PRL, NFE2L2, SIRT3, GHSR, CARTPT, IKBKB, HSD11B1, IGF2, DGAT2, BCL2, ITGAX, AMY2A, GOT2, CFD,
TCF7L2, CD68, G6PC2, MC3R, ANGPTL4, GIPR, XPR1, GSK3B, MAPK8, ITGAM, NR3C1, BGLAP, G6PC3, SERPINA12, CCL5, CCR2, SH2B1, PTEN, PMCH, JAK2, MYD88, CETP, APOC3, GNRH1, ATP12A,
ATP4A, CNR1, PDK4, KLB, TFAM, AGTR1, XDH, PLIN2, SELE, DIO2, PLG, PCK1, LCN2, PPARGC1B, IL5, CYCS, AMY1B, IGFBP1, PER2, ACLY, PPY, ERN1, TMEM18, GCGR, FN1,
XBP1, MRC1, SLC2A1, LIPC, NR3C2, OCLN, STK11, CXCL10, HSPA5, SIM1, IGFBP3, CPT1B, IGF1R, NR1D1, PTPRC, ATF6, NFKBIA, ADRB2, GDF15, APP, KISS1, AMY2B, EGF, F3, IRX6,
ESR2, CLOCK, SPP1, PCSK1, CCL3, CYP2E1, CST3, FFAR1, IL33, CIDEC, IRX3, NPPA, IL22, AHR, ABCG1, MYH14, PCSK9, CYBB, FOXO3, TBC1D4, CRY1, TM6SF2, FOXP3, MYC, SST,
AMH, TJP1, AHSG, NOX4, ERBB2, DNAH8, F2, PCK2, ARG1, CSF2, SLC5A1, SRC, VWF, PON1, LOX, LPIN1, CXCL1, HSD11B2, APOA5, HP, MFN2, CPT1C, TIMP1, MGLL, MPO,
SOD2, FGF7, INSIG2, PPIG, FGF10, EGFR, CEBPB, GNPDA2, TMPRSS2, TNFSF11, HDAC9, MMP2, FGF18, MCHR1, MTTP, FGF5, FGF4, FGF9, FGF6, FGF17, DRD2, FGF16, FGF8, HNF4A, CCND1,
FGF20, BAX, FGF3, FGF22, GHRH, ATG7, PGR, SLC27A1, PECAM1, KEAP1, FGF2, NEGR1, TRPV1, TMEM26, MYF5, CPT2, NR0B2, LGALS3, SLC25A19, NR1I2, CDKN2A, HAMP, GSR, BECN1, TXNIP,
ELOVL6, CAV1, SIRT6, ACACB, ACSL1, SMAD3, BBS1, CYP3A4, RPTOR, CKM, NUCB2, SELP, FGF19, ELOVL3, PKM, STAP2, STAT1, ACOX3, NPY2R, MAF, COL1A1, ANGPTL8, H6PD, CD163, CKB,
CKMT2, ULK1, AKT2, CKMT1B, MMP3, IL15, ALMS1, BRCA1, AR, CCL4, TH, EIF2AK3, TAS1R3, FGF23, HTR2C, MMP13, NGF, RUNX2, CRY2, KNG1, IGFBP2, ELN, DLK1, ATG5, DDIT3,
SEC16B, NR1H3, DNMT1, IFNA1, TRH, PLAT, ESRRA, CEBPD, SLC27A4, KCTD15, TXN, ATF4, CCN2, MBOAT4, SIRT2, CDKAL1, IFNB1, CMKLR1, H3C12, GPR119, H3-5, H3-4, H3C13, ABHD5, ACADM,
MTHFR, ATM, LPA, ACADL, TNFRSF11B, AGER, FCGR3B, H3-3B, EPO, CD44, SLC2A5, FABP2, FCGR3A, MMEL1, CXCL12, IL7, KHK, CS, KCNJ11, ARRB2, CD274, CSF3, SMAD2, ARRB1, CALM3,
ADCY3, FADS2, GHR, MAOA, HCAR2, CDH1, TNFRSF1A, CSH1, GC, LBP, SLC30A8, NRF1, TAS1R2, CCKAR, BBS2, KRAS, CSH2, FBXO32, NTRK2, HNF1A, RPS6KB2, KL, NOS2, ACAN, FABP3,
IL1R1, APOC2, TAC1, NQO1, ABCG5, SLC6A4, EIF2AK2, FAAH, KDR, APOA2, FADS1, OLR1, ANGPTL3, FABP5, DNM1L, CALML3, CALML6, BBS4, CALML4, HMGB1, CAMKK2, CCL11, CALML5, COX4I1, G6PD,
TLR9, TTR, KLK3, GPAM, GFRAL, GAL, RXRA, NPC1L1, BMP7, NTS, MTNR1B, APLNR, CYP27A1, HDAC3, C3, BRCA2, TLR5, ALKBH1, PLIN5, CYP1A2, BCHE, RHOA, HGF, LTF, CYP8B1,
MBOAT7, HMGCS2, ALKBH5, ANXA5, HSP90AB1, HSP90AA1, IDE, MME, AVP, SQSTM1, FABP1, AKR1B1, MYOD1, CD34, CLDN1, IL1RN, CSF1, SOD1, HSPA4, MTCH2, NRG4, AFP, ENG, FURIN, CCR5,
CD86, HPRT1, IDO1, CASP9, ZNF423, LYPLAL1, IRX5, TBC1D1, BCL2L1, CXCR4, GLB1, TRAF6, AIF1, CD40, PER3, NOX1, CYP17A1, CX3CR1, PINK1, AQP7, ENHO, SFRP5, CYP27B1, ACHE, MRAP2,
CISH, CASP8, ARG2, CLDN7, TFEB, PGF, MAGEL2, INSIG1, EPAS1, MMP1, TREM2, COX7A1, METTL3, BMP2, TBL1X, MFN1, TSC2, TLR3, ABCG8, DNMT3A, BMP4, CRTC2, PC, GH1, NPY5R,
LCAT, IL6R, TBP, KLF4, STAT6, SLC27A2, NCF1, FIS1, TFRC, PARP1, HMGCS1, GPER1, ADRB1, COMT, SOX9, DUOX1, CTLA4, PTS, STAT5B, STAT5A, CYP2R1, SPTLC2, NR1I3, BBS10, NPY1R,
MAP3K5, SERPINA1, MAOB, HTR2A, PCNA, SLC2A3, ELOVL5, NR5A1, NOS1, CYP24A1, SMAD4, SLC6A3, ADAM17, PDX1, CCL20, SPTLC1, CYP1A1, FST, CDKN1A, KLF15, MAP1LC3B, REG3G, VDAC1, GNB3, IRX1,
CX3CL1, IRF3, RELA, MC5R, EGR1, SIRT4, FLT1, APOA4, WNT10B, SOST, NOD2, POTEF, CTSS, OXTR, THY1, CD40LG, SIRT5, ACSS2, CDH13, HDAC1, NCOR1, CYP2C9, PTPN2, OPRM1, CXCL9,
AASDH, TLR7, GK, VLDLR, CPE, MYH6, MAPT, KRT18, PDE3B, PDYN, SIRT7, BBS7, RICTOR, CYP2C19, FGFR1, EP300, NDN, SPTLC3, GCKR, RHO, SCT, IGF2BP2, TPH1, BACE1, ADAMTS5,
ABCC8, SGK1, IL9, MB, METRNL, NKRF, NRIP1, DICER1, AZGP1, PLTP, CHUK, TNNI3, SNCA, KCNQ1, METTL14, ADM, DUOX2, XCR1, THBS1, GH2, NPR3, ATF3, MAPK1, CD9, HHEX,
MYOG, PSEN1, CD80, GNAS, DNMT3B, B2M, ADCY8, SAA1, FGF13, GATA3, KCNA3, EPHX2, CYBA, EBF2, MIF, EIF4EBP1, APPL1, SNRPN, GK2, CYP11A1, CXCL2, JAK1, PDGFRA, CD19, LIPG,
GAST, CXCR2, HCRTR1, HSD17B13, NEUROG3, KAT2B, LDHA, ABCB11, MLYCD, BBS5, RHEB, GPR55, MC2R, GNAQ, SHH, CLU, CDH5, KISS1R, NPAS2, CYP7B1, ESRRG, GPX4, ELANE, WNT5A, HDAC4,
ALDH2, CDK5, MEST, CTSB, CXCL5, TBX21, PRKCZ, BNIP3, SLC27A5, PLA2G7, PRKG1, CCL28, PRKAA1, WTAP, BMP8B, GJA1, HAVCR1, RYR2, RPLP0, SAA2, FOXA2, SOCS1, CERS6, PFKFB3, LRP2,
EIF2S1, NR4A1, TERT, ITGB1, SPARC, CYP2D6, THBD, APOC1, KIT, NT5E, IRAK1, MAPK9, APOM, SCAP, LGALS4, F7, PRKAB1, NTRK1, STAR, SLC2A9, SPX, MAPK14, PRLH, PLIN4, PLIN3,
TNFRSF1B, COL3A1, FAIM2, PDE5A, IDO2, SELENOP, PTGS1, TRIM63, RPGRIP1L, PYGL, NEUROD1, FSHR, PPIA, ANGPTL2, ENPP1, BBS12, METRN, FASLG, FAP, BBS9, NAPEPLD, GSDMD, COL1A2, NNMT, ADAMTS4,
ACADVL, KAT2A, FGFR4, CREB3L3, SCD5, PTX3, ACSL5, TGFA, ORM1, BCAT2, TIMP2, HTR2B, SESN2, C1QTNF3, PDGFRB, BRAF, ADAMTS3, PTPN11, FGF1, NOD1, IL3, MOGAT1, DEGS1, ACAA2, NOTCH1,
RAPGEF4, SLC10A2, SP7, THRB, SPHK1, CD38, RPS6, CEL, MMP12, HADHB, CP, FMO3, APOL1, PRKCA, LY96, CRHR1, SERPINC1, TAC3, VEGFC, CAPN10, STUB1, CD28, REL, EHHADH, IDH2,
HTR1A, PIK3R1, ADGRE1, AIM2, GATA4, PRKN, CSF1R, CNTF, TTN, IGF2R, SDHC, GFAP, PDCD1, LIPF, LTA, CXCR3, RAPGEF3, LRP5, PYGM, PEMT, ALOX15, PYGB, AWAT1, DUSP1, GPAT3,
NPR1, NFIL3, CDK2, HK2, HSPB3, GUSB, GZMB, CCR7, NPHS1, TSLP, NLRC4, ATG12, CCRL2, TEK, FKBP5, SDHB, CASR, MMP7, MC1R, ACSS1, TLR1, BCKDHA, KLF2, NCAM1, ANGPT2,
ACP5, FBN1, OSTF1, ACO2, NFE2, GSTM1, LIF, SUCNR1, HDAC2, GDNF, HIF3A, SNAI1, ORM2, SLN, GAD2, MUC2, NLRP1, AGPAT2, SOX2, KLF14, ALOX5, ACSL4, CBS, IL11, TNNT2,
ALPI, NANOG, GRB14, CDK4, POU5F1, BRS3, CHI3L1, MAP2K1, VIP, IL33R, TFAP2B, CD63, CES1, PLAU, IL17F, YTHDF2, AGTR2, SHC1, SELL, EIF4E, C1QTNF12, LRP1, MMP8, CD69, NNT,
P2RY12, DFFA, EZH2, THRSP, ALPL, CTRB1, CTSL, WNT3A, DKK1, SLCO6A1, PLEK, GCLC, MECP2, LHCGR, SORT1, TAS1R1, PFKM, CANX, HBEGF, GGT1, ADCY5, NKX6-1, TBK1, PPP1R3A, ENPP2,
ERVW-1, SERPINA6, ITPR1, OGA, ABCG2, TRPV4, HSD3B1, CTSK, NNAT, SP6, PAX7, ANGPT1, PRF1, HLA-DRB1, NLRP6, BSG, CCL7, DCN, DNTT, POSTN, BIRC5, CYP11B2, ITPR3, DAGLA, OSM,
ACO1, CYP2B6, PRKAA2, IDH1, ACSL3, HSPA1B, PYCARD, YTHDF1, TRPA1, TDO2, GPIHBP1, GRN, ELOVL2, A2M, PLA2G2A, CALCR, LALBA, RORA, CYP1B1, IL4R, ALDH18A1, BCL2A1, IFNA2, TAS2R38, PLEK2,
NFATC1, FCGR1A, WNT1, CTRB2, ATG16L1, IKBKE, GGTLC3, TGFB2, EIF2AK4, TMEM37, PPP1R3B, LIPA, PRKCB, MAP1A, CRHR2, CGAS, MT1E, SLC16A1, UGT1A6, CAMP, ECHS1, ARNT, MDM2, LRTOMT, CCNL2,
SLC30A10, BCL2L11, TNFRSF9, TBX15, MFF, GPAT4, PAPPA, GSK3A, STC1, HADHA, DLG4, NMU, LEAP2, TBX1, ALDH7A1, PPIF, CALR, CFTR, FOXC2, NOCT, MKRN3, LMNA, IL7R, SMPD1, PSEN2,
NPC1, MLH1, SLC9A3, BSCL2, ANGPTL6, SLC35A2, RASA1, PTPRN, NHLH2, LBR, CDH17, AOC3, TGFB3, PCSK2, SOD3, CDC42, CXCL16, GRB10, CLEC10A, OMA1, UGT1A4, SP1, TGFBR1, SMAD7, ALDH1A1,
PPM1K, AXIN1, SLC25A20, ERVFRD-1, CCNA2, HSP90B1, MCU, LGR5, IRF4, GLUL, GSTP1, CD1D, CLDN5, MCHR2, UGT1A1, ADORA2A, NCF2, CRAT, EDNRA, FOXO4, COL2A1, PRLHR, H2BC21, PIK3C2A, MOGAT2,
E2F1, CLEC7A, ERV3-1, HADH, CCR6, PAX4, UGT1A8, NCOA1, FUT2, FABP6, GLS2, UGT1A10, S100B, MGP, COX4I2, CDH2, UGT1A7, YTHDC1, GLS, NES, DROSHA, CLPS, HPGDS, VEGFB, TIMP3,
TRPM5, HBA2, GLP2R, PROM1, MAPK12, CAMK4, NKX6-2, TLR8, HNF1B, PDE4A, NR1D2, RARA, SDHA, TGFBR2, MLST8, KITLG, DRD1, PF4, PTGER4, RYR1, CTH, PRKD1, TYK2, TG, HFE,
CTSD, DEPTOR, CTCF, MET, ACADS, SLC2A12, CXCL11, SOCS2, FUNDC1, TET2, TOMM20, FAS, GPRC6A, RARS1, TLCD3B, ATP2A2, HMGA1, CLDN2, H2AC18, ADRA2A, IKBKG, AREG, SLC22A12, CEACAM5, H2AC20,
IFT88, CERS2, DHCR7, MTR, CD24, SLC15A1, HBA1, LAMP1, MUC1, SAG, CADM1, SYP, DBI, GYS2, CTRL, GABARAPL1, ACTA2, TET1, ABCB1, ADCYAP1, KDM1A, CCR1, FDFT1, SLC17A6, BHMT,
PTHLH, EDNRB, MAPK11, CD81, GRB2, NRP1, G0S2, SQLE, ZEB1, DRD4, CREBBP, PTK2, PLA2G4A, JAZF1, BCKDK, SPI1, LRP6, CACNA1C, GRK2, PAX6, AGO2, WFS1, EPRS1, ARID5B, LYVE1,
FPR2, CDK1, RBFOX3, IL17RA, TCHP, FCGR2B, GCLM, HSPA8, ADAM10, CCL22, IL37, CREBRF, RELB, TUB, C1QTNF9, RAG1, FOXM1, PGK1, KLF5, SLC10A1, GDF5, FLT4, AKT1S1, MEF2C, PDK2,
CA2, MAPK13, NR5A2, NRXN3, KDM6B, GRP, CFH, PM20D1, ELAVL1, ATP6AP2, IGFBP7, HSPB1, CDKN1B, INPPL1, NTSR1, IFNA17, ITGAE, LTB4R, WT1, KDM3A, MAPK7, XIAP, LMNB1, RBL2, GNRHR,
IRF7, GLI1, NPHS2, ITGA2B, UQCRC2, DDIT4, ROCK1, HMGA2, CDKN2B, ITGB2, NOX5, TRIB3, YAP1, MCL1, CAMK2G, NMUR2, FMR1, PI3, TPO, FCGR2A, VIRMA, HDAC6, MAP2K5, MMP14, SORD,
KLK15, FBP1, APOD, COL6A3, HTR1B, EPCAM, SLC32A1, TMC6, TLR6, CCL17, CXCR1, ANXA1, S100A8, MED13, ACOT2, ACSL6, ABCB4, ACVR2B, HRH3, TSPO, OPA1, FAT1, STRA6, NDUFB8, ANKK1,
IRF1, SYN1, FGFR2, S1PR2, C1QTNF1, PIWIL1, GABARAPL2, FYN, LECT2, ASIP, CXCR6, TRIB1, GLRX, STEAP4, SERPINF2, TNFSF10, DHRS11, VCL, IL2RA, CHGA, LAP3, C3AR1, RABIF, ACKR2, MMUT,
CCL8, TXNRD2, IGFBP5, SYK, SDCCAG8, GPR42, PIWIL4, CREM, SPHK2, GNAT3, F8, ABHD6, KCNH2, HAVCR2, PRSS1, SERPINA7, CMA1, IP6K1, TYR, PRTN3, CHAT, SLC16A3, ATG13, IL16, VEGFD,
BCO1, TRPM8, MYH7, RET, COL6A1, GPRC5B, GYS1, VTN, CXCL14, SLC51A, TNFSF12, HRH1, CCL19, RPS6KA1, CROT, SOAT1, TXNRD1, LAMP2, FSHB, BGN, PDPN, SDC1, GFPT2, JAG1, YTHDC2,
CCR3, SMPD2, PRDX3, GALP, CCNB1, PRKCE, MSH2, ENTPD1, DBH, GPR84, CITED1, OGT, SLC27A6, YY1, PAEP, PTGES, CISD1, UBE3A, ETV5, TNFRSF10A, IFNA4, CCND2, GDF11, DGCR8, GUCA2B,
LMF1, KLRK1, KLF11, IFNA13, RARB, MERTK, TXN2, GFPT1, LPCAT3, BDH1, CA1, SLC5A8, SLC2A8, HSPD1, OXCT1, SLC39A8, ATG14, SOX3, ATP10A, PHGDH, MYH2, PTGDS, NPPC, CEP290, HSPA9,
IFNA21, IFNA10, ASAH1, GRIN2B, USF1, IFNA5, PROX1, IFNA8, EGR2, IFNA6, PDPK1, IFNA16, OPTN, ACOT11, PLA2G10, ATP2A1, IFNA14, ANPEP, CA3, IFNA7, PRKAG2, CSN3, PRCP, SLC6A2, ATG3,
BLVRA, ACOT1, DAGLB, HDAC5, GATA2, CRYZ, CLDN3, RIPK1, CTSG, HNRNPC, UCN3, H4C6, PKLR, DDAH1, RBM15, YTHDF3, MSR1, COMP, CERS1, RB1CC1, SLC38A2, IHH, CIDEB, FPGT-TNNI3K, MLN,
MTIF3, LEPROT, HSPB2, ADA, CXCL13, RORC, SLC16A4, CNR2, MT2A, FSTL1, ADH1B, MSRA, NMNAT1, CUL3, ENO1, GPR18, OGG1, CD200, F11R, SLC1A5, SERPINF1, AKT3, MSH6, PIR, BNIP3L,
MAP1LC3A, CTF1, IMMT, LPAR1, ALPP, EHMT2, COL18A1, SSTR3, IRF5, YIPF1, TNFRSF10B, GPD1, CDK6, OSTN, SCGB1D4, PARK7, CHEK2, CCL21, TWIST1, AQP3, NEFL, SNAI2, MAP3K7, PTGER3, LPIN2,
MYH4, S100A4, C4A, SLC25A14, KLF9, ADAMTS9, TNFSF13B, GDF1, MAP1S, APAF1, CYP2C18, RAB8A, BHLHE40, NPFFR2, TSG101, HTT, EGLN1, CADM2, CCNA1, CD27, SRF, DHCR24, SLC18A2, GATM, TFPI,
NCR1, C5AR1, PRKAR2B, B3GAT2, TGM2, MEF2A, ZBTB16, CCR9, MAP1B, GAD1, UCN, PDK1, EHMT1, SULT2A1, CYP2C8, MBTPS1, SNAP25, IFNL3, NPY4R, HMOX2, TREM1, OPN4, NLRP12, POLE, LZTFL1,
MYB, PSMD5, LPXN, MBL2, TNNI3K, SLC27A3, ACTA1, COL4A1, CYP2J2, ZIC1, RPL19, S100A12, APC, TOMM40, IL18R1, SERPINA3, H4C7, SFRP1, REG3A, PFAS, KSR2, ACVR1C, IFIH1, GLIS3, PRKCD,
GHRHR, CYP2A6, ANK1, CAMK1D, ATF2, TAGLN, DENND1A, IGF2BP1, MAP2K4, YWHAZ, IRAK4, BMPR2, COX5B, MAVS, WNT4, PDGFB, DDAH2, ME1, RUNX1, GOLPH3, MAPKAP1, SLC7A1, PROK2, CERS4, FRZB,
SLC7A5, CDC123, NR1H2, SRY, PLPP3, QRFP, PMS2, GSTA4, JAK3, CD74, BAAT, IFNAR1, HNRNPA2B1, AXL, NELFCD, DNAJC27, LAG3, GATA6, AANAT, KLF6, CD47, PEG3, RPL13A, CFB, KIF3A,
CFLAR, CYP26A1, TJP2, BBIP1, ARID1A, TNFRSF25, HRAS, PRKAB2, CCN5, COBLL1, SLC40A1, HCAR1, ANXA2, ACAT1, METAP2, CA5A, EBF1, FOSB, MAP2K3, CCN4, CD55, SLCO1B1, SLC5A11, SFRP4, TRAF3,
NR4A2, RIPK3, THRA, PRLR, MYF6, ETS1, CASP7, SIK2, ITGB3, FOXA1, PALB2, SLC6A19, ERBB4, CEP19, ALPG, GAS6, AOC2, LRAT, PFKP, NTN1, ALDH1A3, PTER, TET3, PNOC, ERO1A,
APOH, ALOX5AP, TRPC6, PGD, UGT2B7, PCSK5, ARL13B, SLC22A1, TRIM32, PLPP2, CALCRL, ASPG, NFKB2, METTL16, PLAGL1, NOTCH2, MAFB, CDKN3, NGFR, NPR2, NCOA3, RIC8B, HSD17B1, RARG, KRT19,
IRS4, FGFR3, SLC51B, AXIN2, IL6ST, UGT1A9, CD209, CD276, EXOSC4, DNAJB9, MYL2, NUDT3, AACS, PLAAT3, FBL, SULT1E1, IFT172, PLCB2, CCKBR, HLA-DQB1, FGB, ADORA1, TNFAIP3, ESM1, GDF3,
FH, LCT, F2R, SLC25A27, PRDX1, LCK, RAC2, ILK, KLF3, SLC13A5, XPO5, HLA-C, IL23R, CYP11B1, MGAT1, ICOS, GRIA1, SMPD3, FADD, KLF7, TKT, DIO3, CDX2, ATP5F1B, RAI1,
BCAT1, OGN, SIGMAR1, VIM, GNMT, FSTL3, SMO, UGT2B4, VGF, CERK, TIRAP, HOXC9, SH2B3, SUCLG2, ACTN3, NOG, TCF4, NCOA2, TPH2, SCN5A, CD300C, LCLAT1, SLC11A2, BMP6, DLL4,
HCRTR2, ALDOB, HLA-DQA1, ABL1, ABCC2, ITPR2, CYP21A2, GPC3, PENK, CCL13, P4HB, DEFB4A, PDCD4, GUCY2C, CA9, CA4, PPBP, PRKAG1, CSN2, CCL18, SETD7, NR4A3, NCF4, MMP10, RBP1,
ALK, PRKAG3, CAMK2A, DUSP9, BRD4, DUSP12, TACR3, GPR35, PTGIS, ZC3H13, CD33, MAFA, CDKN1C, ATP5F1A, CAVIN1, TULP3, RLN3, RPL32, TIMD4, ITGA2, GNA12, UGCG, LUM, KDM6A, SULT1A1,
GADD45A, GPR75, CERS5, CUTC, SOX6, ZPR1, TNMD, NR2F2, EEF2, TRPC5, HK1, FDPS, CLDN4, SLC9A1, SORL1, TIMP4, AOC1, PASK, TFF3, SELENOS, PTPN22, UGT2B15, IL10RA, FOXO6, CHIA,
MYH1, STAT2, RAMP1, FABP7, DNAJC3, ACAA1, ORMDL3, ELOVL1, PPIB, SESN1, ACVR2A, TSHR, TKTL1, TIPARP, AMBP, CPB2, NCOR2, PON2, SLC25A1, HLA-B, TAAR1, CA6, ATP7A, GLO1, KLRG1,
NFE2L1, DHFR, NOTCH3, FBXW7, TKTL2, GSTM2, MAS1L, AGPAT1, CYP39A1, CYP51A1, STIM1, VASP, ANXA8, NTF3, BTK, PYCR1, DUSP6, FGA, LIN28A, PIK3R2, TARDBP, GPR39, MYLIP, SLC16A11, AKR1C3,
KCNA5, GPC4, IFT27, IL1R2, ATRN, PDE4D, RRM1, FTH1, MLKL, PFKFB1, RAG2, AMPD1, HTR6, CHIT1, PEG10, CXCL3, CTBP1, GPNMB, PSMA7, DENR, SEMA3A, GLI2, PDP1, SFRP2, AQP9,
MUC5AC, PRG4, CYP3A5, EIF5B, ALDOA, PTCH1, DCX, TPI1, FITM2, CUBN, MYH11, AQP2, CH25H, SLC22A3, ODC1, GALR2, VAMP2, PDIA3, LY86, GJA5, MAT1A, ISL1, NMB, POC5, NPY4R2,
DMD, UMOD, EDEM1, ERBB3, HOXA10, RXRG, HSD3B2, BCL6, ENTPD2, CLEC4E, SELPLG, MKS1, AFM, KCNJ2, MEFV, PFKFB2, NDUFA9, CASP2, RAD51B, HDAC8, TTC8, UGT1A3, TAB1, PFKL, ARL15,
SAT1, CA12, FKBP4, TRDMT1, ADD1, RAB5A, PDGFA, GREM1, TPM3, PANX1, BDKRB2, CCL24, NPAP1, LPIN3, STAT4, VPS13B, NTF4, PID1, LEF1, CCN1, PRDX2, GRIN2A, TNFRSF12A, UGT2B17, CA7,
DYRK1A, SMARCA4, BMPR1A, CLEC4F, HDAC11, CLPP, THBS2, PDCD1LG2, NFATC4, ZFP69, RUNX3, ITGAL, SERPINB2, IBSP, ECH1, AKTIP, PON3, P2RX7, SLIT3, SLC6A6, NPFF, CERT1, AHRR, NPFFR1, LGALS3BP,
EGLN3, UCHL1, IGFBP6, CAV3, RORB, TCF21, GUCA2A, IL32, MAP2K6, PCSK1N, NMBR, LYN, PHOSPHO1, CAP1, NCAN, GSN, ERP44, SGMS2, NMS, UGT2A3, GDF2, PF4V1, MAP4K4, BCO2, PDHA1,
FLNA, F10, TIGIT, MX1, HTR3A, RGS2, ENO2, PLA2G1B, CTNNBL1, LOC112694756, MCAM, PNMA3, ISG15, CTBP2, UGT2B10, ALDH1A2, UGT2A2, SESN3, SOAT2, CRTC3, BMI1, CYB5A, H2AX, COMMD3-BMI1, ABCA7,
RSPO3, MSMO1, FKBP1A, LHX8, PADI4, IRAK3, PIGR, SCLY, FOXG1, PRDM2, INS-IGF2, HMG20A, LGALS1, NRAS, VCAN, AGPAT3, NMUR1, QPCTL, SLC1A2, PCYT2, ACVR1B, CILP2, S1PR3, AOX1, SLC3A1,
BCR, EPHX1, CCL1, JUND, ALOX12, FPR1, HOXA5, TREH, AHCY, RPS6KA3, FLG, DVL1, GDPD3, KRT8, VIPR2, AMPD3, PITX2, PAX3, SLC22A8, GSTA1, IL1RAP, EFNA5, IGFBP4, LONP1, ASS1,
TSC22D3, TRPV2, ACOX2, CARD9, TIE1, CFL1, THPO, SLCO1A2, NOX3, AMPD2, MLXIP, CTSC, CHKA, NBR1, MDH2, IRF8, PTK2B, ADAMTS13, SUV39H1, TRPC1, HSPG2, ITIH4, LIFR, BDKRB1, SLC25A5,
PI16, PTPRD, RAB11A, DNMT3L, GDF9, CXCR5, PIEZO1, NMNAT2, UGT1A5, FLT3, CTRC, NUBP2, RELN, SYN2, POLI, PPIP5K1, ESRRB, NEIL1, DNAJB1, PRMT1, S1PR1, PRR5, DPP9, IP6K3, CCL27,
MED1, UGT2B28, MYOCD, LINGO2, PAH, PLAUR, ALKBH3, KCNMA1, RPS18, C5AR2, NFAT5, ADRA1D, PPP3R1, PRKD2, LACTB, OLFM4, SLC6A14, UGT2B11, BRD2, PRSS58, CCNE1, PLCG1, SAA4, CD5L, HSD17B12,
PIK3R4, PFKFB4, HMGCL, RUBCN, PRKD3, TCF7, PSRC1, DGKB, SCN10A, ACOD1, FGR, GADD45B, MBP, CORIN, DDOST, ITGAV, RB1, FLG2, SPINK1, PRXL2A, ITGA1, HLA-G, PDGFC, NRG1, HBB,
CA13, RSPO1, HLA-A, GGPS1, GPD2, TYRP1, SUMO1, CA5B, SDC3, HPGD, SNAP23, ZEB2, LPCAT1, GRM5, MANF, MUTYH, MPC1, RAC1, TRPV5, AVPR2, BHLHE41, TRAPPC9, OGDH, RHAG, AGFG1,
APEX1, SLC1A3, PHOX2B, ADRA2B, IL17C, LOXL2, KYNU, NF1, ENPEP, C1QTNF6, SORBS1, SLC38A5, VNN1, DLL1, SLC38A4, TBX3, IL19, CYP4A11, P2RY2, MFGE8, RAF1, SIGLEC1, RXFP3, LTA4H, ATXN2,
RBPJ, CALCOCO2, ASAH2, IL34, TERF1, FETUB, NKX2-2, EOMES, GABARAP, KLRC1, UQCRC1, LGR4, GPI, C1QL3, PDE4B, SLC60A2, IL25, CUX1, PTGDR, AQP10, NEDD4L, ATG4B, NPVF, HLA-DQA2, F13A1,
ADK, CCN3, GP6, DIABLO, SLC5A4, ACOT4, OAS1, TLE3, ARMS2, PTH1R, B3GAT1, RIPK2, BECN2, NT5C, TBX5, FGG, MGAM2, PKD1, MPST, COL5A1, HYOU1, TRAF2, SP3, TNFRSF4, SLC47A1,
RBFOX1, PHB2, MSX2, PRKCQ, SMAD6, GP1BA, SDC4, HOXC8, SLC38A3, HSD17B7, POLDIP3, ONECUT1, SGMS1, ACAT2, TOR1A, IFNAR2, PROCR, PKD2, MAP3K1, LDLRAP1, MTHFD1, TMEM11, SLC29A4, ATF5, TRIM72,
ID3, LIN28B, SRXN1, SLC12A3, DHFR2, ACER2, ADCY9, SIRPA, HSD17B3, CXCL6, PDE3A, PRKAR1A, MMP11, PVALB, MYT1L, BMP15, TFAP2A, CELSR2, UCN2, KCTD13, WNT5B, DKK2, RAMP3, TIGAR, SLC3A2,
APCS, CBL, PROKR2, RETSAT, TYROBP, EPOR, NFATC2, MIEF2, DHX58, EEF1A1, DRD3, EDN3, ANGPTL1, SFTPD, CFL2, KLF10, MTNR1A, GLI3, SLC36A2, RPGRIP1, NDUFB6, MFSD2A, TCF3, PRDX5, PTGER1,
ABCC3, IRGM, KLRB1, STAG1, IL5RA, OSBPL8, PACS2, COL10A1, GP2, PRDM1, SLC39A14, CASP4, QPRT, IGF2BP3, SHPK, STX16, ITGA4, LGALS9, ATG101, CSNK1E, COL4A2, RRAGC, PTPRN2, BCDIN3D, SLC7A11,
TMC4, PCSK7, TSC1, PSAT1, SLC22A2, SYNPO, FUT4, CD2AP, INSL3, HSD17B4, PRSS3, SYN3, GDPD1, FOXA3, CYB5B, PMAIP1, SH2D3A, MTRR, INPP5D, WDTC1, TSHB, TUFM, SERPING1, PRRC2A, COX5A,
LGALS12, CAB39, DLX5, ROCK2, CREB3, PLK1, AMBRA1, SLC12A2, GATA1, BMP1, EIF4G1, FMOD, CD3E, CACNA1D, CD1C, SIM2, IFITM3, NFATC3, CHEK1, ESAM, ADM2, CBR1, GADD45GIP1, BMP3, TCF20,
CEACAM8, ACSM3, CHD7, PPP1R15A, MAT2A, SCIN, SIK3, GPR32, INSL5, HPX, SAMM50, TNFAIP6, RCAN1, GPAT2, PLA2G2D, SLC12A1, TMEM160, LMNB2, WNT10A, TNFSF14, RRAGA, PICALM, IL10RB, SERPINE2, BBC3,
TACR1, SCTR, TRAT1, OFD1, CAST, CES2, CA14, TEF, PROP1, THADA, RUNX1T1, TP53INP1, GALR1, ALCAM, RAB10, CTSV, TAT, HSPA1A, ECE1, RGN, PTGDR2, ITGA5, RBM15B, UVRAG, APOBR,
TNKS, KCNK3, MOG, NEIL2, TRPM7, ADRA1A, COL6A2, TRIM25, STX4, HAS2, NKX2-1, FOSL1, POLR2D, WDPCP, XRCC6, LRP8, CHRNA5, GPLD1, SIK1, ARAP1, IFNL1, AVPR1A, ADCY10, MTPN, PRKDC,
CD83, RBP2, C4B, YBX1, DOCK7, RRM2, P4HA1, HNF4G, TFE3, GZMA, CARM1, NEDD4, WNT3, PLD6, CHRM3, PPP1R3C, TMBIM6, TRPV6, LCORL, DDC, DBP, ELOVL7, PLA2G2E, EPHA1, PREP,
TYRO3, ID2, PTN, NPBWR1, CRABP2, SHMT1, F9, QRFPR, GPR161, TRADD, TRPC3, HSH2D, KCNN3, NMRK1, EGLN2, SOS1, LRRK2, SORCS1, CD59, CCL26, MBTPS2, RAB18, RPS6KA2, PLA2G5, GAP43,
CNTFR, SLCO2A1, ULK2, CYP46A1, ZFP36, RAB27A, GPR19, FOXP2, DUSP10, SLC22A11, ATP2B1, C1QA, ERFE, GSDMA, GSTA2, BIN1, SLC22A5, RAMP2, NFKBIB, HTR1D, CEBPG, TRPV3, CASP5, ID1, SLC25A6,
GPR142, CCL25, MYBPC3, POU2F3, TRHR, AQP11, ASNS, COL4A3, PDP2, NRXN1, CRYGC, CYP26B1, S100A9, NR2C2, SLC16A7, SERPINB1, FBN3, HNMT, SYNE1, EREG, IL23A, IFT74, SELENOM, BIRC3, SLC6A8,
AQP8, SMAD9, CAPN1, IFNGR1, FAM13A, GFER, NEK7, AURKA, BAMBI, MARK4, SLC38A1, AMFR, RASSF1, SERPINH1, HRH2, DEFB1, KDM4B, IL38, ADAM12, CDO1, FLCN, RBMX, SOX4, AGMO, CALB1,
ABCC4, CAPN2, KCNN4, GNLY, SIN3A, NPC2, WNT2, LPAR5, ACAD10, RFX6, F5, VHL, PDGFD, PGC, MAP3K11, UBC, BCL3, FOXP1, GPR50, LSS, ABCC1, CTCFL, RXFP4, HDC, SEMA3E,
TSPAN8, NOTCH4, GADD45G, PTGES2, CAV2, BSX, NAAA, TRIM28, KLKB1, MYOM2, KMT2A, SLC25A44, NADK, DEFB4B, PTGIR, RREB1, C1S, ASPN, MITF, TGFBR3, IRF9, NR0B1, RGS4, AQP5, PARL,
GALNT2, PRDX4, HSPE1, ADH1A, SLAMF1, TNFRSF11A, ADCY6, GFI1, OSBP, IFT20, POLR2A, BBOX1, SKP2, ARNT2, SETD2, CNDP1, GALR3, GRIA2, TNFSF15, IDH3A, CEP164, ARRDC3, PRODH, FGL1, CYP4F2,
STX1A, ESCO2, P2RY1, HNRNPDL, ATP5PF, CLPB, IL31, MAGEH1, SERPINI2, BUD13, VKORC1, SP9, MGMT, SDF4, MEF2D, SLC16A2, CES3, CFP, ABHD12, CMIP, MEN1, NKX2-5, MRPS7, SHMT2, IFIT1,
SLC17A1, WNT6, SARM1, SLIT2, ITGA6, STAB1, NISCH, C1QB, LPO, ORAI1, KLRD1, BTRC, CRABP1, GABPB1, ARF3, ARF1, OXR1, ZC3H12A, ACADSB, MCAT, TULP1, PEX11A, IL18BP, H1-0, IPMK,
TSKU, NMNAT3, KAT5, FOLR2, GTF2B, KRT7, WRN, LPP, MARVELD2, PER1, COPA, ESCO1, SNRNP70, CASP6, FOSL2, VSIG4, CITED2, PTBP1, PGAM2, MIEF1, DAPK1, CCDC80, S100A7, BIRC2, CA8,
WNT11, BCKDHB, ACTC1, HERPUD1, PEPD, WNT16, SULT1B1, SRD5A1, GRK5, PXN, ADAMTS1, MVK, STK39, ELOVL4, LNPEP, PPP1R1B, GCAT, ZNF608, WNT7A, DKK3, DNASE1, MUC5B, AKAP1, INO80B, IDI1,
S100A6, NT5C2, CACNA1A, CYFIP1, TTC21B, ALKBH2, NDUFS4, RRAGD, AEBP1, PMVK, WIF1, CHRNA3, SKP1, SOX5, IL15RA, GAS2, RGS6, PHLPP1, ADH7, ASMT, NDUFS3, PPP1CA, PCSK6, SLC6A20, C2CD4A,
DACT1, TNFSF4, SETDB1, PCYT1A, MAP3K8, TPM1, RAP2B, NCSTN, LGALS13, DRD5, CCAR2, TFB2M, DES, PSENEN, LACC1, ADAMTS2, IGFALS, GABRB3, SULT1C4, GPR3, ANOS1, NUPR1, KRT14, SLC22A17, CDIPT,
P2RX5, DR1, PIKFYVE, MIP, ADAR, STK24, RPSA, SYT4, ENO3, PLA2G6, RGS1, SRSF10, F11, RBM8A, LTBR, PAX8, TKFC, HNRNPA1, CPA1, TLR10, NIT1, H1-1, ERCC1, NAPRT, SLC8A1,
MKI67, KMT2C, INHBA, CALCA, LIPN, INHBB, HAO1, SRD5A2, MICU1, NPW, MUL1, ASB2, PTF1A, ARF6, TNFSF8, IL26, ZFHX3, SLCO2B1, FBXL3, FUS, RAB3IP, DUSP5, TMEM67, PRSS2, STRADA,
ADAMTS7, NSDHL, NAIP, SERPINA4, MED20, CPS1, FTL, MYL3, CUL1, CSN1S1, AICDA, TBXA2R, APELA, KLF13, PNPLA8, SCP2, BMPR1B, NCR3, TFF2, LPCAT2, ACTN4, PGK2, ADCYAP1R1, ACKR1, YWHAG,
ACVR1, ATG10, KCNB1, L1CAM, PODXL, HJV, IL2RB, PDIA4, ABCB10, HAGH, CCND3, MUC4, ACKR3, ICAM2, MYL1, ASGR1, ADH5, ACSBG1, AKR1B10, PTBP2, MAPK8IP1, PPP6R3, LOC102723996, IL17RC, P4HA2,
PKNOX1, PLCB1, GPC1, HAND2, MPPE1, SLC25A10, DECR1, RNASEL, RXRB, TDG, HMCES, XPO1, BLK, IL22RA1, LPAR3, IL2RG, TGFBI, RGS7, OTOP1, FZD5, BAK1, METTL4, SLCO1C1, SLC22A7, SOX10,
C5, SOCS7, GPR132, PLCG2, KMO, PRDX6, ZFYVE1, FLT3LG, HEY1, SELENOF, LYZ, COL11A1, KCNH1, MATK, HTR7, C1QTNF7, PBRM1, CEACAM1, YWHAQ, DGKG, GNAO1, WIPI1, SLC38A9, GCH1, SMAD5,
TOP2A, DYRK1B, CD5, BST1, WNT7B, NLRC3, SHOX2, HDLBP, CYBRD1, HBD, CREB3L4, KCND2, PHACTR1, TUG1, STAB2, IRAK2, GLUD1, VMP1, ENDOG, IFI16, RBX1, VCP, PEX16, SRSF3, EZR,
BATF, NFE2L3, IL17RB, HSD17B2, RALA, GRIP1, CD2, SLC2A6, IL18RAP, MAPKAPK2, KRT5, PAX2, CACNA1G, HDAC7, FNDC4, INVS, UBE2E2, CPEB4, ATF6B, DKK4, VIPR1, RHOQ, LLGL1, TWIST2, NLRX1,
ANG, CIITA, P2RY6, NPM1, MRTFA, KIDINS220, SLC13A2, HILPDA, PGAM1, MED12, ADORA2B, LRPAP1, AQP1, DDX53, EFNB2, KCNJ8, MTMR9, SOS2, NONO, TFB1M, CILP, PROKR1, XRCC1, SLCO1B3, GPR85
